# CYC1

Organism: Homo sapiens
Source: miEAA, NPInter mature

microRNAs (6):
hsa-miR-1207-3p, hsa-miR-1324, hsa-miR-196a-3p, hsa-miR-3166, hsa-miR-516b-3p, hsa-miR-615-3p
